Organism: Homo sapiens
Source: Harmonizome dataset HuGE Navigator Gene-Phenotype Associations
Set type: phenotype
Association: gene-phenotype associations by automated GWAS curation
Measurement: genetic association by text-mining

Genes (59):
IL10, UCP1, IL4, SOD3, NCALD, SLC2A1, PARP1, APOE, DRD3, TNF, AGTR1, AGTR2, ADRA2B, ACE, NOS3, SELE, APOB, IFNG, AKR1B1, HFE, UCP2, OPRM1, ALDH2, HNF1B, TWNK,
P2RX7, VEGFA, POLG, GNB3, ADH1B, SUMO4, NOS1AP, AGT, VDR, GSTM1, GPX1, HLA-DRB1, APOC3, HP, TLR4, GSTT1, NOS2, CTLA4, TCF7L2, HLA-DQA1, PPARG, UCP3, HNF1A, ADIPOQ, TNFRSF1B,
CAPN10, NOS1, MTHFR, MT-TL1, TNFRSF11B, MIOX, CAT, SOD2, LPL

Gene set: Diabetic Neuropathies
